# catecholamine uptake

Organism: Xenopus tropicalis
Source: Gene Ontology annotations
Aspect: biological process
Evidence codes: IEA electronic annotation

The directed movement of catecholamine into a cell.

Genes annotated directly (1):
- slc6a2 (solute carrier family 6 member 2): acts upstream of or within, IEA

Identifier: GO:0090493
Parent terms: is a organic hydroxy compound transport; is a nitrogen compound transport
Child terms with annotated genes: dopamine uptake (1)
